# HT-0712

Organism: Homo sapiens
Source: DGIdb

Targets (4):
- PDE4C (phosphodiesterase 4C): inhibitor; ChEMBL
- PDE4B (phosphodiesterase 4B): inhibitor; ChEMBL, TTD
- PDE4D (phosphodiesterase 4D): inhibitor; ChEMBL, TTD
- PDE4A (phosphodiesterase 4A): inhibitor; ChEMBL, TTD
